# increased cellular zinc level

Organism: Schizosaccharomyces pombe
Source: PomBase single-locus phenotype annotations

A cell phenotype observed in the vegetative growth phase of the life cycle in which the amount of zinc ion measured in a cell is higher than normal.

Genes whose perturbation gives this phenotype (2):
- loz1 (zf-C2H2 type transcription factor): loz1delta (deletion, Substance quantification) PMID:24003116; loz1-1 (amino_acid_mutation, Not assayed or wild type, Substance quantification) PMID:24003116
- zip2 (zinc transporter): zip2delta (deletion, Substance quantification) PMID:18637840

Further genes annotated to more specific terms (3):
- cis4 (Golgi zinc importer, CDF family, Cis4)
- zrg17 (Zn(2+) transporter Zrg17)
- zhf1 (ER zinc importer, CDF family, Zhf1)

Identifier: FYPO:0001552
Synonyms: increased cellular zinc ion level; increased cellular zinc level during vegetative growth
Parent terms: is a increased level of substance in cell during vegetative growth
Child terms with annotated genes: increased cytosolic zinc level (4)
